Organism: Homo sapiens
Source: Enrichr library ARCHS4 Kinases Coexp
Set type: genes whose expression correlates most with the named gene across public RNA-seq samples
Resource: http://amp.pharm.mssm.edu/archs4

Genes (299):
KIF1A, GIT1, GABRA1, GGT7, TUBB4A, TPPP, VAMP2, SH3GL2, SCN1B, GPR162, CBLN3, LRTM2, PSD3, HDAC11, MTURN, LMTK1, PLEKHB1, PCSK1N, ADAM11, UNC13A, KCNH3, CASKIN1, KLC2, PPP2R5B, NCDN,
SEPTIN3, MTSS2, PTGDS, NPTXR, ATP6V0E2, SNPH, PPFIA3, GABARAPL1, CLIP3, PTPN5, DIRAS2, SPTAN1, KIF3C, ANKRD24, TMEM59L, TSPYL4, DAB2IP, AC255361.1, OLFM1, MCF2L, MAP6D1, DGKZ, MDGA1, VSNL1, PPFIA4,
SV2B, ARNT2, AK5, TOM1L2, CCK, TMOD2, BRSK1, ARHGDIG, KCNJ9, KCNC3, PPP2R2C, RAB3A, BRSK2, PITPNM3, HSPA12A, ITPK1, NRXN2, SV2A, DNAJC6, DLGAP1, B3GAT1, GABRD, PDZD4, CHD5, CNTNAP1,
APLP1, SMIM43, ITPKA, RAP1GAP, FAT2, GRIN1, ABR, GNAO1, KLC1, CDH22, ENO2, SCN2B, PKD1, DDN, CLSTN3, GRM4, SNAP91, FAIM2, IGSF8, ATP6V1G2, RAB11FIP4, SRCIN1, MAP1A, NRSN2, SLC6A17,
KIF5A, TSPAN7, CLSTN1, CHN1, MPPED1, RBFOX3, PRKAR1B, ARHGEF25, ATP1A3, ARHGEF4, HRH3, SYNPR, DIRAS1, MADD, FBXO2, KCNA1, CPLX1, SOHLH1, DLGAP3, KCNC1, PRR35, IQSEC3, SYT2, YWHAH, NCS1,
RIMS4, NAPB, GPRC5B, KCTD2, SEPTIN8, CEND1, SEPTIN4, SLC22A17, SYP, PNMA3, PIP5K1C, JPH3, NDRG4, KCNT1, DNAJB2, PI4KA, EPB41L1, WBP2, ATP1B2, RPH3A, HAPLN4, WASF1, TEF, PRKCG, CRTC1,
MBP, MAPRE3, VXN, CDK5R2, KCNA2, ABCA2, KCNJ4, CAMK2B, MAPT, ATP6V0A1, KIFC2, NGEF, FAM131B, BMERB1, GAS7, SYT1, SLC25A22, TMEM151A, RAB6B, CADM3, KCNQ2, PCDHGC5, NXPH3, DNM3, CAMKK2,
CAMTA2, RASGRF1, SPRYD3, STX1A, SYNGR1, SNAP25, LGI3, KIAA0513, MGAT5B, TMEM151B, ADGRB2, IQSEC2, PPP3R1, ATP2B3, PAQR6, TOLLIP, STX1B, HCN2, FBXO41, SLC17A7, SLC8A2, MAG, PRRT1, GABRA6, SLC6A7,
ASPNAT, HPCA, AIFM3, GRIN2C, IDS, CACNG3, MINK1, MAPK8IP1, PRRT2, YWHAG, SYN1, SPTBN4, DNM1, NDRG2, CACNA1I, ADCY1, CALY, RTN1, CPLX2, HPCAL4, RUSC2, PHF24, MGAT3, PDXP, RIMS3,
CDK18, SCAMP5, NYAP1, THRA, RUNDC3A, OPCML, SULT4A1, CELF3, AJM1, CBLN1, CADM4, GABBR1, SNCB, GALNT17, SHANK1, ADORA1, CALM3, RBFOX1, ACAP3, UNC5A, PRKCE, RP5-1187M17.10, FAM163B, MAPK8IP3, DOCK3,
ABHD8, STXBP1, AGAP2, ADGRL1, SPOCK2, ZNF365, BSN, KCNS1, SYN2, GABRG2, BCL2L2, ATP2B2, PSD, KNDC1, TMEM130, CABP1, CKMT1B, LYNX1, SLC25A23, ASPHD1, MAP3K10, SYT7, MAPK8IP2, STMN3, DUSP8,
LMTK3, RTN3, SPTBN2, DLG4, SMIM10L2A, PACSIN1, GDI1, JPH4, NPTX1, CHRM1, B4GAT1, CA11, TTBK1, DCTN1, TMEM178A, CAMK2A, RAPGEF4, CALM1, CERS1, NRGN, APBB1, SEPTIN5, PNMA8B, SLC12A5

Gene set: PRKCZ human kinase ARCHS4 coexpression
